Organism: Mus musculus
Source: Gene Ontology annotations
Aspect: biological process
Evidence codes: IEA electronic annotation; ISO sequence orthology

Genes annotated directly (2):
- Acss1 (acyl-CoA synthetase short-chain family member 1): involved in, ISO; IEA
- Acss2 (acyl-CoA synthetase short-chain family member 2): involved in, ISO

GO term: acetate biosynthetic process
The chemical reactions and pathways resulting in the formation of acetate, the anion of acetic acid.
Identifier: GO:0019413
Synonyms: acetate anabolism; acetate biosynthesis; acetate formation; acetate synthesis
Parent terms: is a acetate metabolic process; is a monocarboxylic acid biosynthetic process
